# MAFF_HepG2_hg19_1 (part 3 of 3)

Organism: Homo sapiens
Source: Harmonizome dataset ENCODE Transcription Factor Binding Site Profiles
Set type: transcription factor binding site profile
Association: gene-transcription factor binding site profile associations by binding of transcription factor near transcription start site of gene in cell line
Measurement: transcription factor DNA-binding by ChIP-seq

Genes, continued:
MIR545, CZIB, CKLF-CMTM1, RTBDN, STAM2, SNORA14A, CLCC1, LRRC49, EIF2B3, STAU1, SETDB2, POMP, ZWILCH, ADD2, KPNB1, MLANA, SEC13, MIR586, NEU1, TRAPPC6B, SNORD124, MIR548A3, SPATA6L, PTGR1, TSACC,
HPF1, INKA1, FAHD1, SLC25A45, TOR1A, TENT5C, MME, SERPINA10, RGS1, SOST, NPAT, ZNF644, RIPK2, POLM, SUPV3L1, TINAG, STIP1, GPR108, RB1, DDX11L2, SOBP, WDR13, PMM1, INTS6, GALK2,
ZNF713, KANK1, APBA3, ENAH, TGFBR2, ZBTB37, MED17, DTL, INPP5B, SDCBP2, TALDO1, MIR1244-1, UBE2K, MED27, MMUT, CENPT, AZI2, CKAP2L, SEPTIN10, ARL15, DNAJC14, TMEM167A, IFT52, TAX1BP1, GADD45A,
SKA1, ZNF512B, C7orf25, RPN1, P3H1, PRMT3, SPEN-AS1, STATH, EIF5, SNRPB2, GPKOW, STK4, SNORD12B, SEC24C, RAB21, RAB2B, WDPCP, PSMD6, PLEKHM3, MTTP, TRMT6, PRDM4, CAPRIN2, CNNM3, MTHFD2,
SCNM1, PHF8, MIR4531, RPL28, SNORA21, MIR548F4, ABT1, CCDC89, KRT25, PHTF2, COMMD10, C22orf46P, LRRC47, LRRC58, MIR4479, ZSCAN20, RABL3, NUDT15, ACADSB, ARID4B, KIAA1143, CAPN2, MIR663B, CDC37L1, YPEL5,
EOLA2, HARBI1, SMARCA2, RAC1, MIR4492, PURB, AGFG2, LGALS1, CIRBP, TRPM1, DTWD1, CNPPD1, FBXO4, THEM6, AANAT, MIR365A, HIRA, KBTBD6, RRP12, SNORD12C, MTFR1, FKBPL, TUBA1C, EEIG2, BLOC1S3,
SARAF, MIR4522, LOC100287036, PAN3, OTUD1, BLVRB, MX2, PTRH2, SLC4A1AP, TMEM45B, RDH14, ZNF280C, CUTA, MLKL, NT5DC1, SYMPK, SNRPD2, CSNK2A1, CCKAR, BORA, YWHAG, SNORA71E, EEF2K, NR1D1, SPIDR,
H4C8, CLDN12, ATP6V0E2, STK10, GDAP2, ORMDL1, SNORD4B, NPLOC4, FGG, SEL1L, BRCA1, APOBEC1, ZNF133, TAF1B, AAGAB, PABIR3, ZFR, FBXO5, ZIM2, DSN1, DCX, RNF135, SEC23A, DBIL5P2, CASP14,
LOC645513, LUC7L3, DOHH, EHD1, SLC7A11, ZC3H15, CDKL1, RBM41, DDX5, RPS20, RNF111, CDK5RAP2, TBC1D2B, DOCK1, PON3, MIR4761, CCNB1, LGALS3BP, FLCN, SEC63, ISG20, OR10J3, IRF2BP2, DTD2, ZNF407,
CCDC92, AEN, NUBPL, SNORD48, FARP2, PLRG1, NTPCR, MIR3654, MIR2392, PTPN21, TOB2, TADA3, ZNF442, TAF5, GOLPH3L, SNORA25, TAF1, SLC25A48, SMARCD1, GRIK1, CCT7, CABYR, CLPB, FCHSD2, USP47,
ZKSCAN2, MARF1, VTRNA1-1, GRM2, PNISR, ST7-OT4, TLCD3A, HOOK1, BAG1, DRC12, ATF7IP2, MIR1260B, DUSP22, UOX, TMEM80, ADGRG3, GABRR3, FYB2, MAN1A1, PYROXD2, SRY, ASB9, EIF1AD, SLC25A44, FUS,
CDK11B, MIR484, MTBP, SUPT4H1, DNAAF9, ZNF440, ABTB2, RNF181, TYSND1, ADAMTS3, TPCN1, ASB13, ING4, LOC100507557, SLC17A5, NDST2, SHARPIN, PTK2B, CPLX1, KRTAP10-12, TTC28-AS1, USP39, PCIF1, SERTAD1, PARP2,
ANKRD49, RPL23, ADGRG6, KPNA7, PTPN3, NGEF, ADAMTS8, DAP3, DGUOK, SPRR2D, IFIT1B, PKM, THEMIS, USP31, CYP8B1, SAYSD1, LGR5, NADK2, OGA, LLPH, HEXIM1, HAO2, CYRIB, MANEA, AIFM3,
GEMIN8P4, KRT18, SPAG16, MAFG, MPP1, KLF13, SEC24B-AS1, RAD21-AS1, SPHK2, PPM1D, COQ8B, THOC1, B3GNT5, SREK1IP1, FMO4, SLC2A10, OXNAD1, HNRNPDL, MIR4645, CKS1B, TOMM20, CLN8, MIR639, ZMYM6, NMNAT3,
TCAF1, GALNT16, IPPK, CDC27, UMPS, SKP2, ZFAND2A, HDIP1, SF3B5, MT1E, DOCK8-AS1, NHEJ1, DCAF15, PJA2, DNAJC27-AS1, FAAH, MAP4, LYVE1, WIPI1, SLC2A8, TNP2, COMMD7, WFDC1, MRE11, GNB1L,
RAB33A, EFNA2, MIR663A, ADO, MADD, SNORA14B, LOC729609, MYLK4, SNORD36B, SERPINB9, IP6K2, BABAM2, RECQL, TRIM5, MON1B, LARS1, TARDBP, YY1AP1, GTF2H1, HGD, ALDH4A1, GMCL2, BBS5, LMNA, GRK7,
CLCF1, RPL13, SLC25A19, SLC6A6, ATG2B, MIR4529, HINFP, NIBAN1, METTL9, CYB5R4, SUPT5H, SERPINI1, PTS, MIR4470, GPR149, SMG7-AS1, PART1, SLC25A16, FRRS1L, SNORA1, ISG20L2, CPNE6, EXOSC9, LOC644838, THUMPD1,
ARHGAP35, CD14, MRO, NR1D2, RRM2, EXD1, PRKAG3, TMEM209, ALKBH1, UNC5CL, PRDM10, TMEM129, COQ7, TOMM40L, BNIP1, ATP6V1D, ADAM2, LPP-AS2, SENP3-EIF4A1, KLF11, ERGIC2, VWA8, UBE2F, MIR548X, IL15,
SLC25A4, MIR1-1, SLC38A8, ARL5A, CKLF, HPD, CDK17, MPND, GIGYF2, DCTN2, AURKA, MKRN2, SS18, ZSCAN31, ZNF225, CNST, NUFIP1, ACAT2, TRAPPC5, SIRT5, SPAG8, LINC01465, MIR1538, SYS1, ASH2L,
STX2, GIMAP6, MTAP, CATSPERD, KDM5C, TMEM221, MIR4784, TCTA, MAPK1IP1L, AAMP, EYA1, LCLAT1, BCAR3, CCDC47, H3C4, ELMOD3, ACTMAP, TIAL1, ZNF101, SERF2-C15ORF63, SERP1, C16orf86, IFT88, ATAD2, TMPRSS11A,
OR5AK2, PRTG, RNASEK, MYL12A, TTC21A, MIR636, WDR81, RAD50, PAN3-AS1, SLC1A4, PEX16, ZNF14, GALNS, ETV5, EPB41L4B, GABARAPL1, ELF3, SEPSECS, MIR3158-1, SCAMP3, GTPBP1, ERBB2, TOP1MT, DAAM1, BRF2,
NUDCD2, PMP22, CCSER2, RBM48, MET, GLTP, PITPNM1, TMEM37, CDS2, DCPS, MKKS, RNF128, TMEM150B, CMYA5, LCK, FAF2, ORMDL3, EAPP, RBIS, MANBA, SPR, ARHGAP18, VAC14, CLEC16A, TAFA2,
DBI, SLC45A3, KYAT3, UFC1, FTL, SBF2, BAG4, QRICH1, SLC25A22, FUBP1, PTDSS2, PHGR1, RAD23A, WASHC4, ENO3, TAF1D, MZT2B, SEC14L5, SUGT1, EMSY, MIR570, ZNHIT1, MLST8, VAMP5, PKNOX1,
PEX11A, ZNF20, GM2A, COG4, SLN, LURAP1L, GREB1L, TNFRSF19, TFG, MRPL44, SLC35B4, FASTKD5, RIMS2, CC2D1A, OPN1SW, MDM2, LOC100130452, MIR199B, MIR1224, VPS53, MIR4505, TOP3B, FIBIN, OBSL1, RAB37,
GFI1, RSF1, NUMA1, LOXL3, MIR2116, EIF2A, CTDSP2, HSCB, NUBP2, SMG1, ZNF865, ZNF25, MIR3198-1, MYH10, HLF, THNSL1, FLJ30679, CEPT1, STARD4, TNFAIP1, MTMR12, FNBP4, HEATR5B, SLC38A12, SH2D4A,
OPA1, OR51B2, MBL2, HAUS6, MIR3153, KIF16B, METTL3, CTDSPL, PSMD10, SETD3, MIR30A, GPR35, CHCHD2, DUSP7, CHEK2, MIR374A, ZCCHC14, POC1A, SEC11A, ITGAV, SIKE1, GANC, MRPS26, GRK4, CDC20B,
ZNF688, KRT75, KRT15, ELL2, FBXL18, GRK3, FAM161A, IL3, SCRT1, SCYL3, SLC39A11, TANGO6, GCH1, RAB3GAP1, ABHD3, ARG1, TMED1, TMX2, SNAP29, RPL36, SUSD2, ARF1, CBR4, DENR, ASAH2B,
MIR3178, GKN1, MAF1, RAD9B, LOC100505918, ZNF304, LRRC28, ZNF345, SPOP, MIR1276, ZNF724, KPNA1, FAM222A, MYO5A, MGC15885, HECTD1, APOC1, C2orf72, ASGR1, ABCA17P, CEP85, MAST2, TBC1D5, ZNF613, MTREX,
RBM19, CLDN22, B9D1, SORBS1, GSTA2, SLC2A4, ATG12, LOC339874, ZNF211, FH, OTUD6B, TRIB1, SUFU, TBC1D32, LOC100288846, PLEKHJ1, SCFD2, MOSMO, CCDC171, NOP16, TMEM127, PLIN1, CFAP74, ATP5PF, LY86,
SNRPD1, GNA12, EFCAB11, C2orf76, CCDC32, ITPRIPL2, FSCB, ORMDL2, DDX18, CXCL14, EXOC7, GIN1, PEX5, NAGA, EEFSEC, KRTCAP3, NET1, GOT1, LRR1, STRAP, AP5M1, MIR25, CLDN24, SULT1A2, CA13,
KMT2E, SYT7, HCAR3, TFEB, SZRD1, PLCH1, CCDC87, NGLY1, INPP4A, MIR3660, SNTN, ARSB, RO60, PACS1, YIPF5, GNB2, ADNP, H2AC17, RMI1, TAGLN2, AGMAT, ST7-AS1, CLIP1, MIR138-2, SNORD42A,
ELL, EVA1A, LOC652276, RFX8, ZNF77, DHRS12, CHCHD1, CPT1A, BFAR, LOC100286922, STS, CTU1, TMEM242, ZGRF1, ALX3, FASTKD1, LNPEP, NDUFAF5, CLU, DNAJC17, AP3M2, FOXB2, C4orf46, RIMKLA, FZR1,
SNAPC5, NPC1L1, RPL23A, CCDC28A, PLK3, PIGU, MIEF2, AGPS, SCRN2, CEP44, ALDH9A1, WWC2-AS2, CARF, CPS1-IT1, LSM14A, IPO13, JKAMP, MED19, SNRNP40, ALOX12P2, PCDHB16, NRSN2, NF2, CNGB1, SEC24D,
TJP2, FBXL4, MIR1296, PLPP6, RHBDD1, BROX, FBXO24, KANSL2, HDGFL2, ZSCAN16, SYNCRIP, HES1, USP1, KLHL41, ING3, SNORA70, PPAN, DPP4, P4HB, MCRIP2, OPN3, MNAT1, KLHL21, ANKRD40, COX7C,
GATAD2B, TMC7, FBXW11, RFC5, MPHOSPH6, SRSF9, DNAJC9, MIR200C, NUCKS1, GPR137C, HK2, CLEC14A, PSMC3IP, GPX4, STK16, COMMD2, ZNF622, IGFBP1, ZNF350, MIR4449, LRRC39, ALKBH8, ENTPD6, TRIM24, ARHGAP10,
BAZ2B, RBM12B, PRDM1, INVS, MIR4503, LY75-CD302, PROC, ACSM5, LCTL, HAVCR2, NECAB3, APOBEC3A, SNORD2, PPIL1, RPS2, SNRPB, MAEA, PRR15L, SLC22A3, LINC00313, SNRPD3, CMTM8, CSTPP1, KCNJ9, ZNF394,
C8orf44, MIR608, STAT5B, PGM2L1, UBALD1, HMGN4, CST9, CSF1, HNF4A, ITIH4, ZNHIT3, FOSL2, LOC221122, UGDH, GTF3C6, ATF3, SNX10, AKTIP, SLC7A5P2, BDP1, SCMH1, PABPC1L, ARAP2, RALGAPA2, TDRD10,
COX8A, BRD8, RYK, GTF2A1, GANAB, DHX38, CSTL1, KDM7A, CSNK1A1P1, CMSS1, ENC1, CTNNA1, NFE2L2, SPRED2, SOX2-OT, PKD1L2, BTD, EIF3D, MIR4435-1, PSD, IFT80, EIF3IP1, RPS15, TBC1D2, NFRKB,
PROKR2, BTN3A2, PHIP, RAB5A, PAQR4, MTHFS, OR10X1, ITPR2, S100P, RPL12, STARD10, FAM227B, PIK3R4, ELK4, MAG, PYROXD1, PROSER1, DUSP10, NPHS1, TFAP4, TBCK, GPR83, LOC100272217, GJD3, MISP,
HNRNPF, PDCD11, H4C11, EIF4A2, CEP290, CREB3L3, PPP4R1, PPP1R12C, SNX1, CEP72, ZNF160, LOC285847, PRRT1, MIR3190, PAK1, TMEM14B, RPL5, LOC729506, CPEB3, MEMO1, NMT1, ACYP2, SHB, TMEM41B, MPV17L2,
GUF1, SLC2A4RG, MARS1, ZNF764, KLC1, SNX29P2, MR1, MIR3926-2, SNORD42B, CRYBA2, SNX33, PITPNB, MIR4309, NEBL, TXNDC12, LSM3, ATP6V0A4, PGBD4, LOC100128531, CPNE8, DPYS, ZNF839, CIRBP-AS1, MIR4776-1, C9orf72,
TMEM41A, RNF157, PAMR1, TIMM21, VAPA, DCUN1D4, PNRC2, SP9, INCENP, OLMALINC, NUP35, TKFC, MEIG1, UNC45B, HERPUD1, ABCB6, SELENOM, PRMT9, RPS3A, MOB1A, PLA2G2A, AOPEP, SPIN2B, NCLN, SETDB1,
WDR36, TRAF4, ZNF655, OTULINL, BTBD3, IQGAP3, FZD1, INTS7, SHC1, PHF10, ANO2, B3GNT1, EIF3A, ZCCHC7, IBA57, LOC646999, ENDOV, ROCK1P1, SLC30A8, CYB5D2, IRAG1-AS1, LOC642236, CEP57L1, STAT1, NUSAP1,
FAM81B, PAPLN, ATG10, ZSWIM1, HIVEP1, ZNF572, TYMSOS, USP37, KLF15, DNAJC2, STXBP3, ETV1, ZSCAN2, SLC35B2, SNORA66, CRCP, EPAS1, CEP70, DYNLRB2, EZH1, LINC00189, FKBP5, MCM4, SNORA13, AFM,
CA5BP1, SUPT20H, MAPK1, JHY, PLEKHG1, DESI1, DDX27, NIF3L1, AGO3, PEMT, SLC16A13, TSPAN9, SYNE3, IL1RAP, LRRC46, TSNAX, SNRNP200, SNORA48, HLTF, SIRT2, PLEKHA8, ALG13, EIF4A3, ZCWPW1, ETFA,
MACO1, MBTD1, PIM1, ATR, PLEKHB1, RPA2, DCDC1, USF2, MIR23C, ZNF189, ASL, CHDH, NOP10, IGBP1, LOC100507217, NUP133, FABP4, RNF43, BLM, TFPI2, RAB17, BNIP3, RHEBL1, ABLIM1, BANF2,
TOP3A, GSPT1, UTP3, BET1, ACTR6, TXNDC16, SMAD2, CYP2R1, SUCO, PSMA3, LOC646903, NR4A3, SARNP, ABCA15P, MORF4L2, SLC20A2, C1orf56, TNFRSF10D, PCMT1, TEC, PTPN18, ZNF639, RBM33, CALB1, DSE,
MIR133A1, CNPY2, RIC8B, TAF7, TPP2, TMEM259, INTS10, SEPTIN7P9, CEBPB, C1GALT1, COL4A1, KRTAP2-4, PPP1R35, SLC25A24, CFAP69, WSB1, RPL13A, RABGGTA, TFCP2, CSTF1, SACK1D, PRUNE1, RABGGTB, AP4S1, CLK1,
RHNO1, GJA3, RPS12, CREBL2, PTGR3, SNX24, AAK1, EED, TIGD2, TMEM87A, GIT2, MIR638, ZNF397, NEIL3, ARPC5L, MTMR9, MDP1, MEIS1, FBXL17, PHTF1, GINS3, GABRR2, ESYT3, LINC01621, BORCS6,
RBM43, CCDC174, TAS2R50, CSHL1, FCRL4, CD4, CPN1, DEFB122, GCDH, SLC25A47, TCP10L, PCYT1A, H2AC8, AKAP1, FIRRM, DOK7, ZBTB7B, DPP9, POR, SMIM5, GOLGA4, COG8, UTP15, MXD1, CCDC138,
BEND6, ERH, ZNF44, MYO18B, ATP5MK, HAO1, GSTT1, TUBGCP3, CWF19L1, SCOC, TRAF7, XIRP2, KIZ, ALDH1B1, RBBP6, POLR1E, ERVV-1, SNX2, TTC39C, CAMK2D, RETSAT, USP14, EYA3, TUBA1B, DAD1,
ZNG1C, FLJ37201, KHDRBS2, TRMT112, CLDN25, RBBP5, MIR93, COX16, MKLN1, SECISBP2L, ATXN2L, ZBTB43, POLR2C, GRINA, COX15, RPSAP52, TMEM200B, MBNL3, OTUD3, SF3A3, PHLDB2, HAPSTR1, MIR1178, LTN1, SEC16B,
LNX1, ZNF563, ALG3, ARIH2, SNORD103A, JMJD1C, SLC2A11, MPDZ, PAAF1, VMP1, ZNF292, MCM2, NOP9, ALDH3B1, LOC100499194, PFAS, SRPK1, CAGE1, FERRY3, CYTH1, PTGES3, ZFP28, KNG1, FAM133B, LOC100289561,
MIR3622B, NQO1, LBR, CLTC, HUWE1, AKAP8L, C16orf95, CDIN1, PGAP2, SNORD45C, MRC2, ATG7, PDCL, RPL34, PRKCE, NDUFB10, SULT2A1, ICAM1, VIT, STX12, FAH, TRIM14, GSK3B, TMEM198B, ZNF565,
FANCI, ANKRD13C-DT, LGI2, PAXBP1, EEF1D, AREL1, SH3PXD2A, FAM156A, DPEP2, ABHD1, LOC284798, IFI35, C11orf58, SMIM15, CSE1L, SKIC3, PTGER4, COX7A2, CIAO1, TMEM170A, RPS6KA1, DEFA10P, H2BC4, MVK, CRISP3,
HERC5, ZNF76, DCAF5, HP1BP3, SLC3A1, MIR376B, RTL3, MIR4647, INTS12, NUAK2, GIPC1, DMAC2, MIR659, ITGA1, ZNF638, CCT8, CRYBB3, SETBP1, LOC645434, POLR2K, DNTTIP1, RPL37A, ARPC5, ZNF24, BRD9,
RAB5B, SNORD32A, TBL1Y, TRIP10, XRRA1, AURKAIP1, MKNK1, TVP23A, DSC2, SELL, CBR1, MAN2A1, OSBPL11, LOC100506085, MRPL24, GAS2, TTC9B, PDE6D, MEAF6, RPL7, ACTA2, MAZ, ZSCAN23, LIG3, INHBE,
MIR4258, LRRC38, LOC100506023, ALDH3A2, EDC4, RBM4, MIR611, PSMD9, C11orf52, CREB3, CEP78, LRRC8B, KY, CCL18, NDUFA7, ITFG1, MIR3685, KPNA3, AGGF1, CIP2A, FMN1, LOC100505549, RASA1, MAP4K3, DAPK3,
ZNF770, RNF38, COPS8, UGT2B7, MIR3926-1, FOXA3, LRP10, PTCD1, ITGB1BP1, TMED7, MSL2, MRPL34, ZNF518A, SPTBN4, SNORA18, DNTTIP2, LYRM1, ID2, RAB42, RPL19P12, LGMN, MSH6, LOC400548, NKIRAS1, HYAL2,
TMX4, SSB, DOCK5, BPIFB1, GPATCH11, TGFBRAP1, URM1, IARS1, CTF1, MAML1, DNAJC16, TBC1D22B, CDK9, HMGXB4, ZRANB3, UBE2J1, JARID2, ZCRB1, FUT4, SNHG9, TAB3, AAMDC, CCDC88B, GRPEL1, TRMT10C,
NAGS, BMF, INPP5D, MTMR2, RPTOR, RABEPK, FIGN, BCL2L13, RBP4, NLN, LRSAM1, KHDC4, F11R, METTL26, DGKE, ASCC1, SYNJ2, PRKACB, ZBTB40, RAD17, GLRA3, NXT1, TSEN34, GRB10, PSMC3,
U2SURP, GIMAP8, SLMAP, USP27X, MRPS21, ZNF544, SPATA2L, MAP2K2, MOB3C, GTPBP8, ACOT13, TMED9, KRTAP3-1, MIR548Q, THAP7-AS1, CDK19, BUB1, CLHC1, ZBTB32, IL9, CIBAR1-DT, ABCB10, CCDC34, SACK1H, TMBIM4,
CAPN7, HCG18, TATDN3, RPL4, TMEM18, UQCR11, COL18A1-AS1, RALGAPB, FOXQ1, USP9Y, ARHGAP5-AS1, GDI2, MXI1, METTL5, GPR75-ASB3, CALU, TIGD5, UBE2N, PABIR1, HNRNPA3, MIR4437, CFAP221, AMELY, USO1, SPAG5,
ZNF75A, DCAF12L2, SPRY1, ATP6V0A1, PTP4A1, SLC30A7, NAGPA, PPP1R1C, RAB35, MYD88, PRKRA, INSM2, DNM2, TPD52L2, RPS6KC1, SLC33A2, ZNF165, R3HDM1, H2AZ2, MERTK, NAA38, BLCAP, HECW2, LOC284632, C1orf50,
MIR4523, ARIH2OS, TMEM107, ZDHHC16, MIR654, TMEM86A, CCM2, CCNT2, IMPDH2, FAM216A, NR2F1, TK2, AAAS, GTF3C3, ALKBH5, YTHDC1, ZFAND3, ZFYVE28, RPL23AP32, LRPAP1, NOL3, LRP1B, ATF6B, CC2D2B, MMP13,
NDUFB9, MAML2, NDUFB5, MARCHF8, GNRH1, LOC100506368, SEC14L4, DCLRE1B, VRK2, PTPN2, RNF146, PRLR, LPAR1, ZNF706, ABCA3, ANKRD54, PYY, COQ10A, LOC100507194, ZNF326, SNORA67, RPL3, MRPL23-AS1, PTPN6, MIR4466,
TAF1A, PRR14, RPL7A, COQ8A, STX10, ATP5IF1, SUDS3, CTBS, GGA2, KRTAP3-3, RPL35, SLC38A7, LRP5, ZNF398, LEO1, VWCE, TPRN, CCNL2, TCF12, WDR89, USB1, OR1S1, MEIS2, ACVR2A, BCAR1,
ATG101, CPSF3, CHRNA1, P3H3, NCSTN, CCNI, MIR3130-2, MIR4497, SMARCA1, IRF9, MIR3616, SH3GLB1, THAP8, DCAF12, GLUD1, ZNF678, TRAM1L1, CAT, CLK4, RIF1, H3C10, RETREG3, OSER1, ANGPT2, CEP135,
CD163L1, RIPPLY2, ATG9A, ELOVL6, PLAA, ZNF275, TRAPPC13, PKIG, TCF7L2, BDNF-AS, MAPKBP1, ZFP30, BAIAP2L1, HMGN1, CFAP299, LAPTM4A, C12orf71, GPR141, DVL3, NONO, ADAM17, CCL20, ENKD1, AASS, SUCLA2,
SAMD10, ALG1, UNC13B, SAMM50, CDC7, IL18, KNTC1, PLSCR5, PRDX6, MED26, ARRB2, DYNC1LI1, LOC653486, TBC1D17, LOC100507424, SEPHS1, ZFP91-CNTF, PEG3, MBOAT7, TWF1, YTHDC2, ANXA11, RPS6KB2, ZNF18, ABTB1,
BTN3A3, KRT31, NANP, ZNF417, MEA1, VAMP4, SNORA64, UBE2D2, CTSA, ASAP1, HNRNPUL2, IDI1, ASB16-AS1, RPL27, TMEM116, ARL6IP5, PIRT, MZT1, SRSF3, PRRG4, LOC100294362, DHRS9, ARHGEF10, RASGRP4, PLIN3,
ZNF501, POLR2E, PCDHA5, ABCD1, BRD3OS, CDK7, SNORD32B, ALG11, PHOSPHO2-KLHL23, INO80E, IFI6, MIR331, MED7, CRYZL1, PSMC5, IFT122, ACLY, SPATA20, MALSU1, ZSCAN9, ZMAT2, TBCA, EIF6, LINC01148, LOC100131347,
CDKN1B, UBE2E3, RANBP1, FAM8A1, FAIM, CFAP210, FANCF, PARP1, PRMT2IP, PPIC, SHLD2, SNORA26, DSEL, ZNF500, CNTNAP5, TSLIG3B, ZBTB5, RTF2, RELL2, BCAS1, GHRLOS, LOC339593, PNN, TMEM238, CENPF,
FLJ13224, CDNF, SLC35B1, CD58, FAM184A, DNAI7, RND1, LIPK, EIF3F, C1orf146, FAM218A, VPS26C, PSAP, MIPEP, OR4X1, NRG1, PAWR, ARB2A, CAPNS1, MYO1B, DUSP16, DCTPP1, ANAPC15, LRIF1, MAP2K1,
ZNF335, ESS2, SLC18A1, PAIP2, LOC646214, UQCR10, NXPE2, SKP1P2, RHEB, BATF2, PROSER3, MIR3648-1, SAT1, ATP2A1, PRR7, RRM2B, DDX12P, LIMS1, ZNF444, SLC17A1, P4HA1, LPIN3, ERCC1, CADM1, USP36,
ZNF181, KYAT1, CCDC59, MRPL50, PCBP2, REV3L, HPS5, MCTS2, ARFIP2, PELI1, BMS1, ING1, STX11, GARS1, MIR3175, HMMR, SCARNA2, TRMT1, CFAP36, TPRG1L, SLC49A3, CENPK, TCP1, SSBP3, FTSJ3,
OR52K2, P2RY12, CHM, PMS2, SELENBP1, CCDC191, CRIPT, KLHL25, MIR22, MIR548AA1, GLIPR1, LINC00410, LOC731424, IFT56, ETV6, DHRS2, MTSS1, PSMA1, KPTN, ERCC4, ETV2, DCAF1, PDSS2, NSA2, MICAL2,
PSMB8, RSRC2, LOC285629, IQCN, USP11, LOC100289361, ZFYVE27, ZNF589, ZKSCAN8, GEMIN2, KIF20B, WDR6, CAPS2, NCAM1, TMEM198, ZNF226, ERICH5, DEPP1, OR52N2, TMED7-TICAM2, SPAG17, POLR1C, MIR106A, VCP, TPI1P3,
PCBP3, NUP210, MAP3K11, MIR4524A, USH1C, HTR3D, ACTL10, STEAP1B, EXOC1, MUC15, DCAF7, RBM12B-AS1, THPO, LRRC8D, DYNC1I2, ZFP2, RASAL1, FAM220A, REPS1, ATG4A, GTPBP10, LARS2, KLHL2, INTS14, HMG20A,
RPS27, RIN1, KIF1B, ESPL1, H6PD, C1orf216, ABCA11P, CALB2, RBM26-AS1, DUS1L, PPP3CB, OTULIN, SKA2, CHPF, SLC35F5, PEX2, GNRH2, ZNF625, MIDN, SNHG4, ADRM1, C11orf40, SNORD26, CLPTM1, RIDA,
BICDL1, PLS3, UNC79, DEDD2, PF4V1, CFAP43, MYO1H, EGF, SLC43A1, DDX19A, GSTA4, GALM, TRAIP, LIPT1, FZD4, MIR4651, THAP1, DPYSL5, ANAPC5, IK, TAS2R8, ALDH1A1, TMPRSS5, ARHGAP22, DDC,
BTG1, SNORD76, WDCP, DHX32, CDK1, BNIP3L, FRG1BP, FASTKD4, SLC22A11, CPNE1, FBXL12, PRKAG1, SNORA17B, ILF2, HMGA2, ATP7B, HNRNPAB, AZGP1, LOC389332, RNF113B, ABCD3, ZNF460, URB2, SNORD59A, MAT1A,
C6orf120, DMRTA1, RBM28, KIR3DL3, TIGD4, SIPA1L3, CCN2, SNHG11, CCDC150, CHD1L, ZBTB41, C1QC, UGT2B4, PPP2R2A, GABPB1, RNF5P1, CHMP4B, NT5C, RPS10, MMP24, ATP8B5P, LINC00312, BRINP1, HOMEZ, SNORD139,
PEX1, EIF3L, CSDE1, SPOPL, ZNF597, NDUFC1, RGS5, MTF1, PEX26, ZNF248, CRYAA, SNORA32, RELL1, NRIP2, DONSON, MS4A12, HEG1, SETD5, MIR3649, MIR4716, RPS26, PIP4K2B, PIP4P1, LOC100507373, PKD1L1,
SIT1, TEX19, ADAMTS17, CUBN, MIR181A2HG, C2CD5, ATM, SESN3, COX14, HSPH1, FADD, SEPHS2, VPS37A, SNORD24, RBM45, VN1R4, NACC1, APOLD1, DRAM2, LETMD1, PRKAB1, SYS1-DBNDD2, DDB1, PRPF39, DHRS7,
SNAPC1, RPL18, LNPK, TNFRSF1A, DCAF11, OR1J1, CROCCP2, PSMC4, EZR, SLCO6A1, GINS1, UTP14C, SDK1, MIR548N, PES1, PTEN, MRPS12, DDX23, RPL18A, KEL, RPLP0, LOC153684, INO80C, SLC26A1, TAF10,
PDCD5, COBLL1, PPP6R1, ENKUR, HROB, HPS4, ASAH1, PAFAH2, CPSF2, PSME3, AMZ2, POLB, CMTM1, PEX10, S100A2, ZBTB2, RNF114, GCC2, TMEM212, HPX, LINC00310, PRRC2C, MRPL40, PCDH9, FLVCR1,
NTNG1, H3-3B, TMEM106B, NBEAL1, FGFR2, GLP2R, SSUH2, SYAP1, KRAS, MT1B, HLA-E, MIR2110, CCDC146, ADHFE1, NAA50, MMAB, PDGFRL, SIRPG, TOP2B, ANKRD1, COPE, OR2T34, NUTF2, DISC1, MLH1,
H1-10-AS1, ZFP1, SMIM7, PIEZO2, LOC728730, ALKBH6, SRRD, ADD3, CENPL, ZNF570, ZNF503-AS2, GRM4, GIPC2, MPV17L, SH2D5, R3HCC1, RNF123, PRR15, GPATCH1, ARFGEF2, STOM, SURF4, BLVRA, ARRDC4, MCPH1,
TMEM267, ARHGAP4, IGF1R, SARDH, UBP1, SHTN1, PUS10, LOC100129917, NDUFS8, GRHL3, FERMT3, ARPC1A, AIP, PCK2, COPA, GLIPR1L2, MIR1179, SEC61A1, WFDC3, CHCHD6, TM4SF19-DYNLT2B, PSPH, SDE2, PTTG3P, TSTD2,
H1-10, TBC1D20, BEST1, HAUS3, DNAAF1, DBF4, GOLIM4, HSDL2, ZNF625-ZNF20, BMS1P4, CPPED1, ATP5F1D, WDR73, ID3, LOC646862, DYNLL1, NMD3, TAF11, ABHD18, BRIP1, NOL8, MRPS15, MTG2, SERPINE2, METTL14,
SNORD71, DARS2, UBXN2B, PRSS56, ASPSCR1, OXA1L, HBS1L, PRDM9, MSANTD3-TMEFF1, NXN, TAF5L, LOC100506844, MIR521-2, PSAT1, NSL1, QTRT2, FGF11, MIR3187, LANCL2, CHRAC1, HPS1, RBMS1, MTM1, AXIN2, TUBGCP5,
CEBPZ, AIRIM, C10orf53, HELQ, GRB7, ZNF664, PNPLA6, RPL35A, ITGAE, EBPL, BTN2A3P, CYREN, PDCD10, MIR30C1, DMTF1, APOA1, SRCAP, CYB5R3, NPHP3-ACAD11, GPR157, UGT8, IL12A, PARD6B, PRDM10-DT, C4BPB,
ERP29, ZNF33B, POU5F1P3, TNFSF9, SLC9C2, SAR1B, EEF1AKMT3, SRRM3, PIGB, SLIRP, LOC93622, GNPNAT1, DPY19L4, ALDH1A2, PFN1, SEC61G, SNORA70B, GPR151, C2CD4A, SUCLG2, PI4KA, SFXN3, WDFY2, PER2, BUB3,
MICALL1, POFUT1, KIFC3, PLCG1, MLLT6, TPST1, ZNF136, THADA, DDX39A, TUBA8, SLIT2-IT1, N4BP2L1, MRGPRX4, ITGB8, FBXO30, SLC25A10, EPDR1, IGSF1, LOC100132146, PABPN1, CAMLG, SYK, APOOL
